# protein binding (part 9 of 15)

Organism: Arabidopsis thaliana
Source: Gene Ontology annotations
Aspect: molecular function
Further genes annotated only to more specific terms: 1285
Evidence codes: IDA direct assay; IPI physical interaction

Binding to a protein.

Genes annotated directly, continued:
- MYB30 (myb domain protein 30): enables, IPI with PLA2-ALPHA PMID:20696912; IPI with PIF3, PIL5, PIF4, PIF4 PMID:32371543; IPI with PHYA, PHYB PMID:32371543; IPI with SEC PMID:32612234; 1 more
- CKB4: enables, IPI with PYL10 PMID:32612234
- NAC096: enables, IPI with PYL6 PMID:32612234; IPI with PYL12 PMID:32612234
- AT3G21330: enables, IPI with ATO PMID:28650476; IPI with AT5G09460 PMID:28650476; IPI with IAA34 PMID:32612234
- ARPC3: enables, IPI with SCAR2 PMID:15659634; IPI with SCAR2 PMID:17267444
- TIR: enables, IPI with AT1G72840, AT1G72860 PMID:33924478
- PBS3: enables, IPI with UniProtKB:Q8RP17 PMID:18266921
- ZIP4: enables, IPI with bZIP19 PMID:20479230; IPI with TIFY8 PMID:32612234
- MDA1: enables, IPI with PTAC6 PMID:31128276
- SEP2: enables, IPI with TT16 PMID:16080001; IPI with AG PMID:9418042
- SYP72: enables, IPI with AT2G17010 PMID:35013278
- BPG2 (P-loop containing nucleoside triphosphate hydrolases superfamily protein): enables, IPI with AT3G13120 PMID:38686791
- PEL1: enables, IPI with AT1G50630 PMID:30107878
- NCBP: enables, IPI with BRX PMID:32612234; IPI with TIFY8 PMID:32612234
- ACBP2: enables, IPI with EBP PMID:15159625; IPI with FP6 PMID:18823312; IPI with FP6 (occurs in plasma membrane) PMID:18823312; IPI with RAP2.12 PMID:22020282
- ATK4: enables, IPI with GRF2 PMID:19452453
- PAD3: enables, IPI with CYP71A12 (occurs in endoplasmic reticulum lumen) PMID:31511315; IPI with CYP71A13 (occurs in endoplasmic reticulum lumen) PMID:31511315; IPI with GSTU4 PMID:33831160; IPI with CYP71A12 PMID:33831160
- AT5G14520: enables, IPI with AT2G40360 PMID:23909681; IPI with AT5G15550 PMID:23909681; IPI with NSN1 PMID:26163696
- AT4G38280: enables, IPI with AT4G29000 PMID:34583930
- FSD2 (Fe superoxide dismutase 2): enables, IPI with FSD3 (occurs in chloroplast nucleoid) PMID:18996978; IPI with MRL7 PMID:24132784; IPI with AT5G48470 PMID:24132784
- AGL12: enables, IPI with AGL21 PMID:15805477; IPI with AGL21 PMID:28650476
- PEP: enables, IPI with HEN4 PMID:25658099; IPI with HUA1 PMID:25658099
- VPS25: enables, IPI with VPS20.1 PMID:21442383; IPI with VPS20.2 PMID:21442383; IPI with VPS20.2 PMID:21798944; IPI with VPS20.2 PMID:26133670
- NTT: enables, IPI with SHP2 (occurs in nucleus) PMID:25039392; IPI with SHP2 (occurs in nucleus) PMID:36088536
- PTF1: enables, IPI with HB-2 PMID:21798944; IPI with ZFP7 PMID:21798944; IPI with AT1G05710 PMID:21798944; IPI with TCP14 PMID:21798944; 50 more
- GPRI1 (GBF's pro-rich region-interacting factor 1): enables, IPI with NAC6 PMID:23459204; IPI with AT5G26749 PMID:28650476; IPI with NGA4 PMID:28650476
- DGK3: enables, IPI with MPK6 PMID:21798944; IPI with MPK6 PMID:32612234
- AT5G59970 (Histone superfamily protein): enables, IPI with VIM1 PMID:17242155; IPI with MBD9 PMID:19419532; IPI with ESC PMID:24218605
- AT3G04930: enables, IPI with AT5G28040 PMID:28650476; IPI with MBD1 PMID:28650476; IPI with MBD02 PMID:28650476
- OFP13: enables, IPI with ZML1 PMID:28650476; IPI with HSFA3 PMID:28650476; IPI with ZML2 PMID:28650476; IPI with CRF1 PMID:32612234; 3 more
- SPL15: enables, IPI with TCP4 PMID:28650476
- AT2G44710: enables, IPI with SR45 PMID:35731874
- BASL: enables, IPI with MPK6 PMID:25843888; IPI with MKK5 PMID:25843888; IPI with YDA PMID:25843888; IPI with ATSK12 PMID:30429609; 7 more
- AT5G22090: enables, IPI with HAB2, HAB1, PP2CA, ABI1 PMID:29618630; IPI with ABI1 PMID:29618630
- LHCB4.1: enables, IPI with TOC132 PMID:24736607
- AT3G57800: enables, IPI with PIF4 PMID:33951433; IPI with PIL6 PMID:33951433
- AT2G17190: enables, IPI with TED3 PMID:23336935; IPI with UBQ7 PMID:32612234
- TUB2: enables, IPI with GIP1 PMID:18178112; IPI with PLP3a PMID:18390592
- GLR3.4: enables, IPI with GRF2 PMID:19452453
- ANL2: enables, IPI with AT1G72570 PMID:25564655; IPI with ANT PMID:25564655; IPI with AIL7 PMID:25564655; IPI with BBM PMID:25564655
- AT3G25810: enables, IPI with GRF2 PMID:19452453
- KAN (Homeodomain-like superfamily protein): enables, IPI with EXO70E2 PMID:21798944; IPI with AFO PMID:28650476; IPI with YAB3 PMID:28650476; IPI with RGL2 PMID:32612234; 5 more
- PAD4: enables, IPI with EDS1 PMID:11574472; IPI with EDS1 (occurs in nucleus) PMID:11574472; IPI with EDS1 PMID:16040633; IPI with EDS1 PMID:21434927; 3 more
- AT3G27860: enables, IPI with NFC5 PMID:29314758
- RPS2: enables, IPI with NRP1; IPI with RIN4 PMID:12581526; IPI with CPR1 PMID:19682297; IPI with AT1G04300 PMID:26867179
- AGL19: enables, IPI with AGL20 PMID:15805477; IPI with AGL21 PMID:15805477
- SNRK2.10 (SNF1-related protein kinase 2.10): enables, IPI with ATMAP4K ALPHA1 PMID:41417897
- TPLATE: enables, IPI with CLC2 (occurs in plasma membrane) PMID:21187379; IPI with AT3G08530 PMID:21187379; IPI with CLC2 (occurs in plasma membrane) PMID:24529374; IPI with UniProtKB:Q0WLS8 PMID:24529374; 1 more
- HMG1: enables, IPI with AT5G28850 PMID:21478440; IPI with AT5G44090 PMID:21478440
- ZIP10 (zinc transporter 10 precursor): enables, IPI with LSD1 PMID:16957775
- MYC2: enables, IPI with JAZ1 PMID:17637675; IPI with JAZ3 PMID:17637675; IPI with TIFY7 PMID:18547396; IPI with JAZ1 PMID:18547396; 37 more
- ROH1: enables, IPI with EXO70C1 PMID:20618910; IPI with EXO70A1 PMID:20618910; IPI with EXO70C1 PMID:28356503; IPI with EXO70C2 PMID:33519861
- AT4G01020: enables, IPI with AT5G53800 PMID:38879536
- PUB12: enables, IPI with CERK1 PMID:29182677
- CTR1: enables, IPI with ETR2 PMID:12177468; IPI with ETR1 PMID:12535337; IPI with ETR1 PMID:12837948; IPI with ETR1 PMID:8417317; 2 more
- AT5G08520: enables, IPI with LSD1 PMID:28650476; IPI with XND1 PMID:41134628
- HK3: enables, IPI with UniProtKB:Q67XQ1 PMID:16965536; IPI with AHP5 PMID:16965536; IPI with WOL PMID:16965536; IPI with HK2 PMID:16965536; 4 more
- AT5G02850: enables, IPI with MED9 (occurs in nucleus) PMID:26590257; IPI with MED9 (occurs in nucleus) PMID:30793213
- AT5G61100: enables, IPI with AT4G11560 PMID:33433058
- NAC094: enables, IPI with IAA20 PMID:32612234; IPI with ERF4 PMID:32612234; IPI with AXR3 PMID:32612234; IPI with BZR1 PMID:32612234; 7 more
- ABCB19: enables, IPI with PIN1 PMID:17237354
- NPC5: enables, IPI with AT1G74910 PMID:32612234
- AT1G09200: enables, IPI with VIM1 PMID:17242155
- CYT1: enables, IPI with AT1G74910 PMID:21798944; IPI with CSN5B PMID:23424245; IPI with AT1G74910 PMID:32612234
- AT1G70590: enables, IPI with SK4 PMID:23166809; IPI with SKP1 PMID:23166809; IPI with SK3 PMID:23166809; IPI with SK9 PMID:23166809; 1 more
- EMB506: enables, IPI with AKRP PMID:17092312; IPI with PSBP-1 PMID:32169217
- WRKY17: enables, IPI with BRX PMID:21798944; IPI with COS1 PMID:32612234; IPI with BRX PMID:32612234; IPI with IAA30 PMID:32612234
- PHO2: enables, IPI with PHT1;4 PMID:24122829; IPI with PHT1;1 PMID:24122829
- SUVH5: enables, IPI with CPSF30 PMID:41136675
- AT3G15070: enables, IPI with AT4G28840 PMID:28100709
- SDIR1: enables, IPI with AT5G51110 PMID:25616872
- CDC27a: enables, IPI with APC2 PMID:17944809; IPI with APC10 PMID:17944809; IPI with APC2 PMID:20706207; IPI with APC10 PMID:20706207
- PYL10: enables, IPI with HAB1 PMID:19407142; IPI with ABI1 PMID:19874541; IPI with ABI1 PMID:21658606; IPI with HAB1 PMID:21658606; 15 more
- ACI1 (ALC-interacting protein 1): enables, IPI with UniProtKB:Q8GWQ7 (occurs in nucleus) PMID:18713402
- AT5G25260: enables, IPI with ERD4 PMID:30050548; IPI with HA1 PMID:30050548; IPI with HIR2 PMID:30050548; IPI with SYP71 PMID:30050548; 1 more
- FKBP12: enables, IPI with FIP37 PMID:9807817
- CDKB1;2: enables, IPI with AT1G42440 PMID:20706207; IPI with CKS1 PMID:20706207; IPI with CKS2 PMID:20706207; IPI with PMH1 PMID:20706207; 4 more
- AT3G10040: enables, IPI with RAP2.12 PMID:25226037
- CUL3B: enables, IPI with BPM3 PMID:15618422; IPI with BPM1 PMID:15618422; IPI with RBX1 PMID:15618422; IPI with RBX1 PMID:15659098; 3 more
- AT5G66770: enables, IPI with UNE16 PMID:21798944; IPI with APL PMID:21798944; IPI with AT5G45580 PMID:28650476; IPI with UNE16 PMID:28650476; 1 more
- DWF5: enables, IPI with NLM1 PMID:21798944
- ECR1: enables, IPI with AXR1 PMID:21311953; IPI with AXL PMID:21311953
- AGO4: enables, IPI with NRPD1B PMID:16839879; IPI with KTF1 PMID:19343051; IPI with KTF1 (occurs in nucleus) PMID:19410546; IPI with NRPD1B (occurs in nucleus) PMID:19410546; 5 more
- PYK10 (Glycosyl hydrolase superfamily protein): enables, IPI with PBP1 PMID:15919674
- ERO1: enables, IPI with PDIL2-3 PMID:31138621
- AT3G03140: enables, IPI with RIC5 PMID:29330200; IPI with SWN PMID:29330200; IPI with LINC1 PMID:30914470
- DRP3B: enables, IPI with ELM1 PMID:18559960; IPI with DRP3A PMID:19144001; IPI with ARC5 PMID:20179140; IPI with LSD1 PMID:28555890
- AGL66: enables, IPI with AGL30 PMID:19211705
- AT4G38490: enables, IPI with SCY2 PMID:26406904
- PDE149: enables, IPI with ALB3 PMID:24612058
- RHA2A: enables, IPI with NAC019 PMID:12646039; IPI with NAC019 PMID:19286935; IPI with NAC3 PMID:19286935
- AT1G54320: enables, IPI with TCP14 PMID:21798944
- SOS1: enables, IPI with RCD1 PMID:17023541; IPI with SOS2 PMID:21262798
- CASP4: enables, IPI with CASP2 PMID:21593871; IPI with CASP5 PMID:21593871; IPI with CASP1 PMID:21593871; IPI with CASP3 PMID:21593871
- AT3G03270: enables, IPI with ROP2, TRX1, RBOHD PMID:27251529
- SHI (Lateral root primordium (LRP) protein-like protein): enables, IPI with PHV PMID:28650476; IPI with BBX26 PMID:28650476; IPI with TCP4 PMID:28650476; IPI with SRS4 PMID:28650476; 1 more
- AT3G52030 (F-box family protein with WD40/YVTN repeat doamin): enables, IPI with SK4 PMID:23166809; IPI with SKP1 PMID:23166809; IPI with AT5G42190 PMID:23166809
- AT2G42080 (Chaperone DnaJ-domain superfamily protein): enables, IPI with PXY PMID:24662460
- GTE2: enables, IPI with AT3G06660 PMID:40702784
- SGA2: enables, IPI with HAM2 PMID:23596192; IPI with HAM1 PMID:23596192; IPI with HIRA PMID:25086063
- AT5G40880 (WD-40 repeat family protein / zfwd3 protein (ZFWD3)): enables, IPI with AT3G07090 PMID:33947021
- EBF2: enables, IPI with SNRK2.4 PMID:14675532; IPI with EIN3 PMID:14675532; IPI with EIL1 PMID:14675533; IPI with EIN3 PMID:14675533; 2 more
- LON1 (lon protease 1): enables, IPI with GRF2 PMID:19452453
- MIF2: enables, IPI with HB21 PMID:21059647; IPI with HB23 PMID:21059647; IPI with HB25 PMID:21059647; IPI with HB27 PMID:21059647; 7 more
- RLT2: enables, IPI with CHR11 PMID:22694359
- NIK1: enables, IPI with RPL18 PMID:19112492; IPI with AT1G06840 PMID:29320478; IPI with AT1G69990 PMID:29320478; IPI with EFR PMID:29320478; 16 more
- GL3: enables, IPI with MYB0 PMID:11063707; IPI with MYB0 (occurs in nucleus) PMID:11063707; IPI with TTG1 PMID:11063707; IPI with MYB0 (occurs in nucleus) PMID:12917293; 17 more
- PBA1: enables, IPI with MYB73 PMID:32612234
- BUD2 (Adenosylmethionine decarboxylase family protein): enables, IPI with NIA2 PMID:32612234; IPI with TRX1 PMID:32612234; IPI with TRX2 PMID:32612234; IPI with TH9 PMID:32612234
- RPM1: enables, IPI with RIN4 PMID:11955429; IPI with RIN13 PMID:15722472; IPI with RIN2 PMID:16212605; IPI with RIN3 PMID:16212605; 2 more
- AT5G52840: enables, IPI with TOC132 PMID:24736607
- RABE1b: enables, IPI with PIP5K2 PMID:19903693; IPI with APD2 PMID:22897245
- GP ALPHA 1: enables, IPI with PRN PMID:12837948; IPI with PLDALPHA1 PMID:14594812; IPI with GCR1 PMID:15155892; IPI with PSB29 PMID:16582010; 10 more
- DA1: enables, IPI with AT1G78420 PMID:24045020; IPI with UBP15 PMID:24585836; IPI with TCP15, TCP14 PMID:25757472; IPI with TCP14 PMID:25757472; 2 more
- MAP65-1: enables, IPI with AT1G31440 PMID:11701884; IPI with MPK4 PMID:20215588
- HSP1 (17.6 kDa class II heat shock protein): enables, IPI with CPK4 PMID:19130088; IPI with CDPK2 PMID:19130088
- LHCA2: enables, IPI with Lhca5 PMID:17107674; IPI with LHCA3 PMID:17107674
- STY46: enables, IPI with MKK7 PMID:38059690
- PRD1 (putative recombination initiation defect 1): enables, IPI with PRD3 PMID:28855712; IPI with AT1G60460 PMID:28855712; IPI with DFO PMID:28855712; IPI with SPO11-2 PMID:28855712; 1 more
- CYCP4;1: enables, IPI with CDC2 PMID:15197472; IPI with TIFY8 PMID:32612234; IPI with ERF12 PMID:32612234
- NAC003: enables, IPI with PXY PMID:31660587
- MYB0: enables, IPI with GL3 PMID:11063707; IPI with GL3 (occurs in nucleus) PMID:11063707; IPI with GL3 (occurs in nucleus) PMID:12917293; IPI with GL3 (occurs in nucleus) PMID:14561633; 5 more
- LLG1: enables, IPI with FER PMID:26052747
- GAF1: enables, IPI with EMB1687 PMID:22509260
- AT2G01720: enables, IPI with HAP6, STT3A, DGL1 PMID:29385647; IPI with STT3A PMID:29385647
- AT4G08455: enables, IPI with CUL3B PMID:15749712; IPI with AT1G20910 PMID:28650476
- PRK5: enables, IPI with AT2G02780 PMID:29320478; IPI with LRR XI-23 PMID:29320478; IPI with AT2G45340 PMID:29320478
- CAX1: enables, IPI with CAX3 PMID:19098009
- TRIP-1: enables, IPI with BRI1 PMID:15998311; IPI with DDB1A PMID:18223036; IPI with DDB1B PMID:18223036
- LIL3:1: enables, IPI with GGR PMID:20823244; IPI with AT1G74470 PMID:20823244; IPI with LIL3:2 PMID:26320415
- MPK3: enables, IPI with NDPK2 PMID:12506203; IPI with VIP1 PMID:17947581; IPI with MKK4 PMID:19513235; IPI with MKP2 PMID:20626661; 14 more
- AT4G23950: enables, IPI with AT1G22882 PMID:25217773; IPI with AT5G44920 PMID:25217773
- emb1379: enables, IPI with AT1G34770 PMID:28207059; IPI with AT1G34770 PMID:31408172
- OXS2: enables, IPI with CA1 PMID:31889067; IPI with AT4G12980 PMID:31889067
- MYB37: enables, IPI with TCP4 PMID:28650476; IPI with TCP14 PMID:28650476; IPI with TCP15 PMID:28650476
- ACD2: enables, IPI with ACD1 PMID:22366162; IPI with NYC1 PMID:22366162; IPI with NOL PMID:22366162; IPI with PPH PMID:22366162
- AT2G17990: enables, IPI with GAPC2 PMID:29378957
- AT3G28200: enables, IPI with GRF2 PMID:19452453
- HSP18.2: enables, IPI with AKR2 PMID:21730198
- PFL: enables, IPI with GRF2 PMID:19452453
- PEX13: enables, IPI with PEX7 PMID:16813573
- FRS1: enables, IPI with FAR1 PMID:11889039
- ACS5: enables, IPI with ETO1 PMID:15118728; IPI with ETO1 PMID:18808454; IPI with EOL1 PMID:18808454; IPI with GRF3 PMID:25122152
- psbA: enables, IPI with CAM7 PMID:17360592; IPI with CAM9 PMID:17360592; IPI with AT5G07020 PMID:25846821
- CRK3: enables, IPI with GSR 1 PMID:16472779
- AT2G30020: enables, IPI with MPK4 PMID:32612234; IPI with MPK6 PMID:32612234
- EBS5: enables, IPI with OS9 PMID:22516478
- AT5G59650: enables, IPI with AMT1;1 PMID:21423366; IPI with AT1G07560 (occurs in nuclear membrane) PMID:24833385; IPI with AT1G07560 (occurs in nuclear membrane) PMID:30806640
- VPS9A (Vacuolar sorting protein 9 (VPS9) domain-containing protein): enables, IPI with RHA1 PMID:18055610; IPI with ARA6 PMID:18055610; IPI with ARA7 PMID:18055610; IPI with ARA7 PMID:20833725; 1 more
- SEC22: enables, IPI with ERMO2 PMID:25315606
- AT3G14840: enables, IPI with CERK1 PMID:25036661; IPI with AT2G02780 PMID:29320478; IPI with AT5G45780 PMID:29320478; IPI with BAM3 PMID:29320478; 3 more
- AT5G60390: enables, IPI with ATX1 PMID:21245040; IPI with AT5G65250 PMID:39921382
- AGL53: enables, IPI with MEE14 PMID:26462908
- PYL2 (PYR1-like 2): enables, IPI with ABI1 PMID:19407142; IPI with HAB1 PMID:19407142; IPI with ABI1 PMID:19893533; IPI with ABI2 PMID:19898420; 18 more
- JAZ1: enables, IPI with COI1 PMID:17637675; IPI with MYC2 PMID:17637675; IPI with COI1 PMID:17637677; IPI with COI1 PMID:18547396; 40 more
- AT4G31250: enables, IPI with AT1G63430 PMID:29320478; IPI with RHS16 PMID:29320478; IPI with TMK1 PMID:29320478; IPI with PEPR2 PMID:29320478; 1 more
- AT4G24840: enables, IPI with AT3G05270 PMID:25541219; IPI with AT1G21810 PMID:25541219; IPI with AT1G73430 PMID:27448097; IPI with AT4G01395 PMID:27448097; 2 more
- BSK1: enables, IPI with BRI1 PMID:18653891; IPI with BSK11 PMID:23496207; IPI with BRI1 PMID:23496207; IPI with BIN2 PMID:23496207; 5 more
- PLS: enables, IPI with ETR1 PMID:40574333
- LYK5: enables, IPI with CERK1 PMID:25340959; IPI with LYK2 PMID:34558681
- AT5G24060: enables, IPI with CLPC1 PMID:35065075
- WPP2: enables, IPI with TNO1 PMID:40038456
- AT2G30050: enables, IPI with SUF4 PMID:38139079
- IAA6: enables, IPI with AXR3 PMID:21734647; IPI with IAA34 PMID:21734647; IPI with PAP2 PMID:21734647; IPI with IAA1 PMID:21798944; 54 more
- bZIP16: enables, IPI with GBF1 PMID:18315949; IPI with GBF2 PMID:18315949; IPI with GBF3 PMID:18315949; IPI with bZIP68 PMID:18315949; 1 more
- SUVH2: enables, IPI with DRD1 PMID:24463519; IPI with CRT1 PMID:24465213; IPI with DMS3 PMID:24465213; IPI with DRD1 PMID:24465213
- MEB2: enables, IPI with NAI2 PMID:23166355
- AT1G53190: enables, IPI with AT4G28840 PMID:28100709
- AT5G61110: enables, IPI with AT4G11560 PMID:33433058
- GRH1: enables, IPI with SKP1 PMID:12008900; IPI with AT5G42190 PMID:12008900; IPI with IAA7 PMID:15992545; IPI with SKP1 PMID:15992545; 2 more
- CST (Protein kinase superfamily protein): enables, IPI with HAE PMID:21628627; IPI with AT4G31880 PMID:21628627; IPI with SOBIR1 PMID:21628627
- bZIP3: enables, IPI with AS1 PMID:40801221; IPI with CO PMID:40801221
- AT5G47700: enables, IPI with AT2G40010 PMID:21798944
- AT3G16650 (Transducin/WD40 repeat-like superfamily protein): enables, IPI with GRF2 PMID:19452453
- CP12-2: enables, IPI with PRK PMID:16258009; IPI with GAPA PMID:17947231
- AT3G49810: enables, IPI with MYB73 PMID:32612234; IPI with BRX PMID:32612234
- AT3G06590: enables, IPI with CIB1 PMID:21798944; IPI with BEE2 PMID:21798944; IPI with BNQ2 PMID:21798944; IPI with emb1579 PMID:24009530; 6 more
- SYP71: enables, IPI with SYP111 PMID:23515225; IPI with NPSN11 PMID:23515225
- AT5G48560: enables, IPI with CRY2 PMID:24130508
- BPM5: enables, IPI with BPM3 PMID:15618422; IPI with BPM1 PMID:15618422; IPI with RAP2.4 PMID:19843165; IPI with MYB56 PMID:25343985; 1 more
- GTE3: enables, IPI with SIZ1 PMID:18502747
- EMB2766: enables, IPI with RAE1 PMID:21189294; IPI with AT5G53480 PMID:23582042
- AT1G30680: enables, IPI with POLGAMMA2 PMID:31170927; IPI with POLGAMMA1 PMID:31170927; IPI with MTSSB PMID:31170927
- AT1G05520: enables, IPI with ERMO2 PMID:25315606
- BLH5: enables, IPI with KNAT2 PMID:15781858; IPI with KNAT3 PMID:15781858; IPI with KNAT6 PMID:15781858; IPI with KNAT2 PMID:28650476; 2 more
- ESR1: enables, IPI with PHV PMID:17376809; IPI with PHV PMID:18830673; IPI with BIM1 PMID:18830673; IPI with RCAR1 PMID:32612234; 2 more
- AT4G01090 (hypothetical protein (DUF3133)): enables, IPI with UniProtKB:Q9M223 PMID:21798944
- AT2G32200: enables, IPI with WIH1 PMID:29272523; IPI with AT2G33520 PMID:29272523
- AT1G47410: enables, IPI with HUB2, HUB1 PMID:38446797; IPI with ATX1 PMID:38446797
- FHY1: enables, IPI with FHL PMID:16045472; IPI with PHYA (occurs in nucleus) PMID:16332538; IPI with PHYA (occurs in nucleus) PMID:16861711; IPI with PHYA PMID:18722184; 10 more
- AT3G03940: enables, IPI with RGA1 PMID:29255112; IPI with CCA1 PMID:29255112
- WRKY24: enables, IPI with UniProtKB:Q9CA36 PMID:21798944; IPI with APK4 PMID:32612234; IPI with UniProtKB:Q9CA36 PMID:32612234; IPI with AT5G08480 PMID:32612234
- AT5G61670: enables, IPI with PSY PMID:25675505; IPI with TCP14 PMID:31604812; IPI with TCP14 (occurs in nucleus) PMID:31604812; IPI with UBC19 PMID:34405771
- ATG8E: enables, IPI with AT4G30790 PMID:24563201
- BPM4: enables, IPI with RAP2.4 PMID:19843165; IPI with MYB56 PMID:25343985
- KT1: enables, IPI with KT2/3 PMID:12678562; IPI with KT2/3 PMID:15299147; IPI with CIPK23 (occurs in plasma membrane) PMID:16814720; IPI with CIPK23 (occurs in plasma membrane) PMID:16895985; 6 more
- SWI3B: enables, IPI with SWI3C PMID:12140326; IPI with SWI3C PMID:16845477; IPI with ABI2 (occurs in nucleus) PMID:19033529; IPI with HAB1 (occurs in nucleus) PMID:19033529; 6 more
- AT5G13030: enables, IPI with STN7 PMID:29576081
- BAG4: enables, IPI with KAT1 PMID:31451552
- ABCI7: enables, IPI with NAP7 PMID:15184673
- AT3G02880: enables, IPI with CAM7 PMID:17360592; IPI with CAM7 PMID:24833385; IPI with AT1G56120 PMID:29320478; IPI with AT1G51890 PMID:29320478; 5 more
- TOM1: enables, IPI with TOM2A PMID:12514139
- SPO11-2: enables, IPI with AT1G60460 PMID:26917763; IPI with ATSPO11-1 PMID:26917763; IPI with PRD1 PMID:28855712; IPI with AT1G60460 PMID:28855712
- RanBPM: enables, IPI with AT1G61150 PMID:22676313; IPI with AT5G43920 PMID:22676313; IPI with AT5G08560 PMID:22676313; IPI with AT3G55070 PMID:22676313; 1 more
- XIP1 (Leucine-rich repeat transmembrane protein kinase family protein): enables, IPI with AT1G47485 PMID:25324386; IPI with BRL1 PMID:29320478
- PRE5: enables, IPI with IBH1 PMID:23161888; IPI with AT4G30410 PMID:28650476
- RDR2 (RNA-dependent RNA polymerase 2): enables, IPI with AT1G09060 PMID:26119694
- POLH: enables, IPI with PCNA1 PMID:18494853; IPI with PCNA2 PMID:18494853
- SK9: enables, IPI with CPR1 PMID:19682297
- MAPKKK7: enables, IPI with SGP1 PMID:15292395
- LFY: enables, IPI with UFO PMID:18287201; IPI with MYB17 PMID:21750030; IPI with SYD PMID:22323601; IPI with BRM PMID:22323601
- PDF2: enables, IPI with PFD6 PMID:19004800; IPI with LSM8 PMID:32396196; IPI with AT1G03760 PMID:35943836; IPI with TPR5 PMID:40015274; 8 more
- ECT8: enables, IPI with DCP5 PMID:38835286
- UBP13: enables, IPI with SIC PMID:26888284; IPI with MYC2 PMID:28536144; IPI with AT5G48940 PMID:29339500; IPI with AT3G24240 PMID:29339500; 2 more
- NRPD1A: enables, IPI with NRPD2A PMID:16839878
- AT1G72570: enables, IPI with ANL2 PMID:25564655; IPI with ATML1 PMID:25564655; IPI with PDF2 PMID:25564655; IPI with HDG2 PMID:25564655; 2 more
- EIR1: enables, IPI with FYPP3 PMID:22715043; IPI with FYPP1 PMID:22715043; IPI with PID PMID:33705718; IPI with NPY5 PMID:33705718; 2 more
- AZI1 (azelaic acid induced 1): enables, IPI with DIR1 PMID:23602565
- NRP1: enables, IPI with ARP PMID:38367203; IPI with RPS2
- ETT: enables, IPI with IND PMID:30202032; IPI with AT5G41650 PMID:32612234; IPI with AT1G11810 PMID:32612234
- AT1G03020: enables, IPI with AHBP-1B PMID:22207719
- MEO: enables, IPI with CPR1 PMID:19682297
- GRIK2: enables, IPI with KIN10 PMID:19339507; IPI with KIN10 PMID:37936321
- TIF3B1: enables, IPI with TIF3H1 PMID:15548739
- AT5G45840: enables, IPI with AT4G08850 PMID:26863186; IPI with AT4G28650 PMID:26863186; IPI with LURE1.2 PMID:26863186; IPI with TMK1 PMID:29320478; 2 more
- NUA: enables, IPI with RAE1 PMID:21189294
- CR4: enables, IPI with PP2A-3 PMID:26792519
- MSBP1: enables, IPI with BAK1 PMID:19532123; IPI with CYP98A3, FAH1 PMID:29725099
- LBD42: enables, IPI with ERF8 PMID:32612234
- AHG1: enables, IPI with SNRK2.2 PMID:19407142; IPI with SNRK2.2 PMID:19805022; IPI with SNRK2.3 PMID:19805022; IPI with ROPGEF1 PMID:27192441; 13 more
- BSK8: enables, IPI with FLS2 PMID:21726371; IPI with BSK11 PMID:23496207; IPI with BIN2 PMID:23496207; IPI with BSK1 PMID:23496207; 3 more
- GRF8: enables, IPI with IDH-III PMID:22104211; IPI with c-NAD-MDH2 PMID:22104211; IPI with c-NAD-MDH1 PMID:22104211; IPI with CINV1 PMID:25256212
- CCMH: enables, IPI with CYTC-1 PMID:16236729; IPI with ccmFN2 PMID:16236729; IPI with ccmFN2 PMID:18644794; IPI with UniProtKB:Q9T6H8 PMID:18644794
- WIN2: enables, IPI with UniProtKB:Q8RP17 PMID:18266921
- DNMT2: enables, IPI with HD2B PMID:20331964; IPI with HDA3 PMID:20331964; IPI with HD2C PMID:20331964
- AT5G11470: enables, IPI with AT3G02890 PMID:28808009; IPI with AT1G05970 PMID:28808009
- BBX30: enables, IPI with CO PMID:27015278; IPI with TPL PMID:27015278; IPI with BBX9 PMID:28650476; IPI with AT2G33710 PMID:28650476; 2 more
- MORF9: enables, IPI with UniProtKB:O22793 PMID:22411807; IPI with PPOX PMID:24497494; IPI with AT4G18520 PMID:26123918; IPI with EMB3103 PMID:28158776; 4 more
- OCP3: enables, IPI with ZML1 PMID:21798944; IPI with ZML1 PMID:32612234
- accD: enables, IPI with GRF2 PMID:19452453
- ULT1: enables, IPI with AT4G37180 PMID:26903506
- AT3G45620: enables, IPI with DDB1A PMID:18223036; IPI with DDB1B PMID:18223036
- CFIM-25: enables, IPI with FIP1[V] PMID:16282318; IPI with FIP1[V] PMID:18479511
- AT2G20110: enables, IPI with SAUL1 PMID:32612234
- AT3G56130: enables, IPI with AT1G52670 PMID:27559025; IPI with AT3G15690 PMID:27559025; IPI with BCCP2 PMID:27559025; IPI with CAC1 PMID:27559025
- CDC20.2: enables, IPI with BUBR1 PMID:21687678; IPI with CYCB2;1 PMID:21687678; IPI with CYCB2;2 PMID:21687678; IPI with FZR2 PMID:21687678; 6 more
- WRKY46: enables, IPI with BIN2 PMID:28576847; IPI with BES1 PMID:28576847
- IAA29: enables, IPI with ARF19 PMID:21734647; IPI with ARF19 PMID:28650476; IPI with ARF2 PMID:28650476; IPI with IAA28 PMID:28650476; 5 more
- CID5: enables, IPI with PAB2 PMID:15650869
- AT1G80170: enables, IPI with NLM1 PMID:21798944
- CPSF73-I: enables, IPI with CPSF100 PMID:16897494; IPI with CPSF100 PMID:17008405; IPI with CPSF100 PMID:18479511; IPI with CPSF30 PMID:19573236
- AT5G15710: enables, IPI with SKP1 PMID:23166809; IPI with AT5G42190 PMID:23166809
- KU80: enables, IPI with WRNEXO PMID:16396834
- MED19A: enables, IPI with MED6 PMID:17560376; IPI with MED6 PMID:24339748; IPI with UniProtKB:G3C9P1 PMID:24339748
- SKIP1: enables, IPI with SKP1 PMID:11387208; IPI with SKP1 PMID:12795696; IPI with SKP1 PMID:21798944
- RGF5: enables, IPI with AT4G26540 PMID:27001831; IPI with AT5G48940 PMID:27001831; IPI with AT3G24240 PMID:27001831
- EIP9: enables, IPI with SUVH3 PMID:30523112; IPI with SUVH3, SUVH1 PMID:30523112; IPI with SUVH1 PMID:30523112; IPI with AT1G62970, AT2G01710, SUVH1 PMID:30589221
- RHC1A: enables, IPI with GID1A PMID:29042542
- STN7: enables, IPI with CAB2 PMID:26941194
- VPS20.2 (vacuolar protein sorting-associated protein 20.2): enables, IPI with SKD1 PMID:20663085; IPI with SNF7.2 PMID:21442383; IPI with VPS20.1 PMID:21442383; IPI with VPS25 PMID:21442383; 5 more
- AT1G74360: enables, IPI with AT5G24100 PMID:29320478; IPI with PRK4 PMID:29320478; IPI with RLK902 PMID:29320478; IPI with AT1G14390 PMID:29320478; 1 more
- AMT1;3: enables, IPI with AMT1;1 PMID:23463773
- HUB2: enables, IPI with AT1G47410 PMID:38446797
- BRL3 (BRI1-like 3): enables, IPI with HSL2 PMID:29320478; IPI with BAM1 PMID:29320478; IPI with ERL2 PMID:29320478; IPI with AT5G62710 PMID:29320478; 9 more
- AT5G51340 (Tetratricopeptide repeat (TPR)-like superfamily protein): enables, IPI with EMB2773 PMID:28137757
- SNX2b (sorting nexin 2B): enables, IPI with SNX1 PMID:21156856; IPI with SNX2a (occurs in cytoplasm) PMID:21156856; IPI with SNX1 (occurs in cytoplasm) PMID:21156856
- ABF3: enables, IPI with CPK32 PMID:16299177
- SOM: enables, IPI with RD21A PMID:26978070; IPI with AT3G63210 PMID:26978070
- AT5G65600: enables, IPI with ABCG40 PMID:26011556; IPI with RBOHD PMID:28696275
- TSL: enables, IPI with TKI1 PMID:15047893; IPI with ASF1B PMID:15047893
- IDD4: enables, IPI with SCL3 PMID:24821766; IPI with RGA1 PMID:24821766; IPI with MPK6 PMID:30677094
- AT5G16210: enables, IPI with AT2G18840 PMID:30552321; IPI with RAB6A PMID:30552321
- AT5G48590: enables, IPI with CLPC1 PMID:35065075
- AT1G03760: enables, IPI with PFD6, PDF2 PMID:35943836
- SS4: enables, IPI with FIB PMID:25088399; IPI with AT4G22240 PMID:25088399; IPI with AT1G27070 PMID:28684429; IPI with AT4G32190 PMID:30055112; 1 more
- SNRK2.5: enables, IPI with PIA1 PMID:37514328; IPI with ATMAP4K ALPHA1 PMID:41417897
- DAL1 (E3 Ubiquitin ligase family protein): enables, IPI with TOC33 PMID:23118188; IPI with TOC159 PMID:23118188; IPI with UniProtKB:Q9STE8 PMID:23118188; IPI with PEX13 PMID:27799549; 3 more
- GLR2.4: enables, IPI with AUG4 PMID:22505726; IPI with AUG2 PMID:22505726; IPI with AUG1 PMID:22505726; IPI with AUG7 PMID:22505726; 3 more
- AT4G24370: enables, IPI with EXT-like PMID:24385429; IPI with SKD1 PMID:24385429
- AN3: enables, IPI with GRF1 PMID:15326298; IPI with GRF2 PMID:15326298; IPI with GRF5 PMID:15960617; IPI with GRF4 PMID:15960617; 12 more
- CYCB2;2: enables, IPI with CEL3 PMID:20706207; IPI with CKS1 PMID:20706207; IPI with CKS2 PMID:20706207; IPI with CDKB1;2 PMID:20706207; 10 more
- ATPC1: enables, IPI with AT4G34090 PMID:25775508
- PIP1;4: enables, IPI with PIP3 (occurs in nuclear membrane) PMID:21798944; IPI with PIP2;5 (occurs in nuclear membrane) PMID:21798944; IPI with PIP2;8 (occurs in nuclear membrane) PMID:21798944; IPI with PIP3 (occurs in nuclear membrane) PMID:24833385; 2 more
- SAUR27: enables, IPI with AT5G02760 PMID:31127632
- ARF3: enables, IPI with ATGRIP PMID:16236155; IPI with ATGRIP PMID:16830178
- ARAD1: enables, IPI with ARAD1 PMID:22270560; IPI with ARAD2 PMID:22270560
- CHR1: enables, IPI with MBD02 PMID:15805479; IPI with MBD6 PMID:15805479; IPI with MBD5 PMID:15805479; IPI with AT2G23530, AT4G37110 PMID:41203935
- CER4: enables, IPI with BIM1 PMID:32612234
- IDN2: enables, IPI with DMS11 PMID:27171427; IPI with RPA32B PMID:28223440
- LBD38: enables, IPI with BBX26 PMID:28650476; IPI with TCP4 PMID:28650476; IPI with TCP14 PMID:28650476; IPI with TCP15 PMID:28650476
- AT5G02760 (Protein phosphatase 2C family protein): enables, IPI with HA2 (occurs in plasma membrane) PMID:24858935; IPI with SAUR19 PMID:24858935; IPI with SARK PMID:26304848; IPI with SAUR26 PMID:31127632; 3 more
- AT5G03970: enables, IPI with SKP1 PMID:23166809; IPI with SK9 PMID:23166809; IPI with AT5G42190 PMID:23166809
- GIP2: enables, IPI with SPC98 PMID:22404201; IPI with SPC98 PMID:22427335
- DCL2: enables, IPI with HYL1 PMID:15821876
- AT2G16365: enables, IPI with CRB PMID:26839287; IPI with PHYA PMID:26839287; IPI with TPL PMID:26839287; IPI with RD21A PMID:26839287; 16 more
- RCF3: enables, IPI with RS40 PMID:24146632; IPI with RS41 PMID:24146632; IPI with HYL1 PMID:25985302; IPI with HYL1 PMID:26227967; 3 more
- UVI4: enables, IPI with EMB2771 PMID:20706207; IPI with CDC20.5 PMID:22167058; IPI with FZR2 PMID:22167058; IPI with FZR3 PMID:22167058; 4 more
- SAM1: enables, IPI with GRF3 PMID:21094157
- PMI2: enables, IPI with WEB1 PMID:20974974; IPI with WEB1 (occurs in cytoplasm) PMID:20974974
- SNF7.1: enables, IPI with SKD1 PMID:20663085; IPI with SNF7.2 PMID:21442383; IPI with VPS20.2 PMID:21442383; IPI with SNF7.2 PMID:21798944; 4 more
- EXO70E2: enables, IPI with KAN PMID:21798944; IPI with SEC6 PMID:24307681; IPI with UniProtKB:X5JA13 PMID:24307681; IPI with UniProtKB:X5JB51 PMID:24307681; 3 more

Identifier: GO:0005515
Synonyms: protein amino acid binding
Parent terms: is a binding
Child terms with annotated genes: SNARE binding (74); signaling receptor binding (118); calmodulin binding (188); profilin binding (2); cytoskeletal protein binding (357); transcription factor binding (44); phytochrome binding (4); enzyme binding (368); protein domain specific binding (98); clathrin binding (46); cyclin binding (2); GTP-dependent protein binding (3); heat shock protein binding (43); translation initiation factor binding (16); ubiquitin-like protein binding (90); GTPase activating protein binding (1); histone binding (98); identical protein binding (444); proteoglycan binding (1); phosphatidylinositol 3-kinase binding (2); S100 protein binding (1); dynein intermediate chain binding (3); virion binding (1); protein dimerization activity (722); calcium-dependent protein binding (1); protein kinase A binding (5); protein-folding chaperone binding (52); phosphoprotein binding (18); misfolded protein binding (3); translation elongation factor binding (3); preprotein binding (3); cullin family protein binding (28); modification-dependent protein binding (28)
